Factor: Jun (Jun proto-oncogene, AP-1 transcription factor subunit)
Species: Rattus norvegicus
Database: ChIP-Atlas target genes
Method: ChIP-seq peaks within 1 kb of the transcription start site, averaged over public experiments; at most 1,000 genes are listed

Genes ranked by mean peak score (999):
Lrpprc, Rita1, Ddx54, Galnt10, Slbp, Ankrd13a, Ptdss1, Mterf3, Pik3r3, Ppm1l, Tada3, Arpc4, Colgalt1, Hdac2, Prkci, Eed, Uchl3, Smc3, Fus, Rpn2, Hrob, Cenpn, Fos, Sod2, Uqcrh,
Lrrc41, Fkbp3, Kptn, Oga, Bzw2, Ankmy2, Map7d1, Raly, Tardbp, Bcl6, Ufsp2, Ss18, Ube2b, Pip5k1c, Tmem260, Atg12, Ap3s1, Flcn, Atg101, Ndst2, Cpsf2, Septin11, Cul2, Tigd5, Noct,
Rhbdd3, Ewsr1, Mat2a, Myl12a, Calm3, Mtif3, Uros, Bccip, Aldh4a1, Myl12b, Gnb2, Mgrn1, Rnasek, Cdipt, Dgat2, Phrf1, Ptcd3, Polr1a, Mlst8, Hyal2, Akirin1, Cln8, Cd164, Srsf9, Selenow,
Rpl19, Fbxo33, C17h6orf62, Abhd16a, Tst, Nmral1, Eif3b, Gripap1, Srxn1, Cct5, Atpsckmt, Aff1, Zfand3, Get3, Prkdc, Mcm4, Taf15, Dlst, Zbtb22, Abhd6, Lsr, Bzw1, Tbc1d31, Ptcd2, Mrps27,
Ptov1, Por, Lancl2, Per2, Gpatch2, Atp6v0c, Lsg1, Polg, Cdt1, Slc35e2b, Sri, Wasl, Spag7, Gatad2b, Lyrm1, Dcun1d3, Madd, Psip1, Wasf1, Cdc40, Asah1, Klc2, Map1lc3a, Cwc27, Ift27,
Tspan4, Polr2l, Nphp4, Kcnab2, Dnmt1, Polr1g, Utp18, Nol8, Mtmr14, Smarcal1, Sigmar1, Rpl22, Atp5pd, Dap3, Ash1l, Pip4k2b, Tbc1d17, Akt1s1, Dohh, Nf1, Dut, Lars1, Timm17b, Rnaseh2a, Prdx2,
Dpp9, Ssrp1, Pqbp1, Arl2, Mrps11, Mrpl46, Syvn1, Nop56, Cdk16, Ss18l1, Psma7, Pkia, Mblac1, Frmd6, Dipk1a, Chmp3, Pdik1l, Diaph1, Ube2a, Steep1, Hexim1, Plxna3, Ephb2, Snx15, Jund,
Ufd1, Cdc45, Cops5, Hap1, Zbtb21, Them6, Oxr1, Zbtb12, Ganc, Iqch, Aagab, Ppt2, Ccni, Pnn, Tp53, Prpf40a, Arl6ip6, Jun, Cox14, Slc35a4, Apbb3, Naa25, Syn1, Atf7, Dcps,
Mocs3, Dpm1, Phka2, Nectin3, Ppib, Cic, Hdac1, Fam227a, Cby1, Rarb, Supt4h1, Cdca7l, Pdxdc1, Pmvk, Zfat, Dot1l, Rab1a, Mtm1, Tpbg, Atg16l2, Srpk2, Pla2g12a, Kng2, Kng1, Chrac1,
Atf6, Daxx, Mat1a, Serf2, Eef1a1, Kmt2e, Fam43a, Rab28, Meis1, Scfd1, Chmp7, Ywhah, Ptp4a1, Ccdc124, Uvssa, Bcl2l13, Rnf39, Etnk2, Uqcrq, Svil, Tpt1, Nqo1, Mepce, Fbxl14, Sephs1,
RT1-A1, Klf6, Scamp1, Fuz, N4bp2l2, Bsdc1, Fam110a, Klhl9, Higd1a, Gabarapl1, Lmbr1l, Trak2, Stradb, Wfdc21, Trmo, Selenop, Usp36, Inava, Cfap77, Dbp, Psmb2, Tiprl, Cfap126, Cycs, Spag9,
Oxnad1, Dph3, Wdfy2, Styxl1, Mdh2, Eif4a1, Dusp3, Tef, Mvk, Mideas, LOC499584, Rbpj, Ubc, Pafah1b3, Rps29, Eif3c, Cyp2e1, Btg2, Stxbp3, Golim4, Mrpl45, Ifi27, Syt11, Slc25a35, Denr,
Zfp513, Rcan1, Mapre1, Smc1a, Ribc1, Gpr108, Zfp143, Stk40, Myl6, LOC685883, Rab3gap2, Ddx42, Ccdc47, Phlpp1, Cbx8, Mpp1, Tmem185b, Hacl2, Ric8b, Ppfia3, Ubl3, Snu13, Cep70, Myh10, Dusp8,
Sik1, Rap2a, Guk1, Rela, Lmbrd1, Crem, Trib1, Clic4, Rnf44, Nectin1, Tom1l2, Maff, Ddit3, Ube2d3, Papola, Ndufb5, Mrpl47, Cep120, Dusp1, Them7, Gucy2c, Ing3, Slc25a25, Foxo3, P2rx4,
Srsf1, Sult1c2a, Uspl1, Itfg2, Epb41l5, Kif12, Dusp10, Ube2d2, Srp19, Tmem140, Ankrd40, Ctdsp1, Cdo1, Rpl26, Cyp2c22, Josd1, Calm2, Btg1, Atg5, Chpf, Rwdd1, Stat3, Pskh1, Timeless, Cep63,
Anapc13, Ap5s1, Dnajb5, Fosl1, Raver1, Casp8ap2, Mon1a, Mal2, Ppm1a, Tmem250, Ppp1r11, Mkln1, Gstm3, Hrgl1, Hrg, Snrpa, Actmap, Myo9b, Haus8, Rpp38, Sugt1, Slc9a8, LOC100360244, Loxl4, Tmem65,
Ntaq1, Pck1, Aldoa, Rras, Prr7, Pdcl3, RT1-A2, Atad1, Hexim2, Cyp51, Scyl2, Actr1b, Homer1, Nop16, Higd2a, Hsp90ab1, Acot7, Tnfrsf12a, Man1b1, Atp6v0e1, Mief1, Tmem230, Acvr1b, Cdk12, Zyx,
Ubxn4, Slc12a4, Pnrc1, Ddx5, Cep95, Usp34, Cltc, Inpp5a, Pdap1, Bud31, C8h11orf71, Rbm7, Celsr3, Zfp874b, Ppp1r15a, Eef2, Rbx1, Rabggta, Cfi, Mef2a, Chka, Ugt2b1, Usp15, Clcn3, Usp49,
Qtman, Ppp2r2a, Pnpla2, Napa, Ppp2r5b, Srrd, Vps33a, Mmp19, Lysmd3, Ninj1, Rrp1, Golph3, Pla2g6, Wars2, Vezf1, Efcab14, Cecr2, Dctn2, Acadm, Tnip2, Bnip3l, Sec1, Hspe1, Hspd1, Trap1,
Zbtb10, Thoc1, Naa35, Wdr77, Atp5pb, Med20, Churc1, Bysl, Ammecr1l, Ppig, Eif3d, Adnp, Utp3, Rhob, Zfp36l1, Mib2, Ube2i, Ranbp2, Mx2, Ttc36, Ephx1, Arhgap26, Cetn3, Dram1, Mtfmt,
Ifrd1, Pus10, Pex13, Sts, Rrm1, Ptges3l1, Zfp438, Cct6a, Opa3, Kbtbd7, Amy1, RT1-CE16, Golga3, Casc3, Amotl2, Gstm1, Dgcr6, Clpb, Zfp511, F2rl1, Dnajb2, Mafg, Fbxo9, Egln2, Fam53a,
Fbxo30, Xrn2, Rbm4b, Neil3, Bmpr2, Kics2, Ensa, Iba57, Trmt2a, Ranbp1, Snx5, Mgme1, Stk25, Atf3, Cdip1, Klhl21, Tspan31, Gprc5c, Slc23a1, Cdc50a, Spry1, Hspb8, Ippk, Rbm39, Rassf1,
Arf4, Rheb, Rab30, Usp22, Sugct, Mplkip, Atp7b, Alg11, Prc1, Mettl25, Ccdc59, Numa1, Vamp3, Ankrd55, Prr3, Gnl1, Drc3, Map3k13, Spred2, Mpc2, Dcaf6, Ugt1a2, Rangap1, Herpud1, Phf20,
Cyp2c6, Fahd2a, Tanc2, Klf11, Iscu, RGD1311745, Kif15, C2h4orf46, Etfdh, Ciao3, Oxsr1, RT1-A3, Ube2h, Rtkn2, Cdk11b, Tbck, Aimp1, Zfand2a, Acot2, Slc30a5, Arih1, Mrgbp, Pros1, Mterf1, Usp38,
Wdr45b, Etf1, Pole4, Mapkapk2, Ndufb2, Trappc1, Cntrob, Smim14, Icmt, Mettl14, Hspa4, Setd4, Psmd9, Ppan, Txnl1, Rpp14, Faf2, C1h6orf120, Cdadc1, Nelfa, Thsd1, Nfkbia, Rsrp1, Mettl15, Cat,
Nlrx1, Vps4b, Tm9sf4, Septin2, Pef1, Hdlbp, Ext1, Pip4p1, Lig4, Rab5if, Tmem198b, Dnajc14, Prkag3, Larp7, Nop58, Lrrc8a, Bcl7b, Camta1, Dcaf11, Zfp61, Tmem134, Pum3, Esyt1, Mpzl3, Tspan14,
Fbxo38, Tsc22d2, Cidec, Mical2, Ogdh, Hsd17b13, Efr3a, Phf5a, Aco2, Qrich1, Nabp1, Ntmt1, Pex7, Slain2, Ppp2r5a, Nolc1, Ppat, Paics, Mynn, Zfyve27, Map9, Tmem42, Lekr1, Emc10, Atp5f1d,
Bfar, Bclaf1, Nup42, Tspyl1, Ddx49, Cope, Slc39a7, Rxrb, Tdg, Dynlrb1, Nudt18, Erc1, Eif6, Tpk1, Junb, Tra2a, Phyh, Zbtb40, Slc46a3, Galnt11, Sec23ip, Pdia4, Als2, Lrrc59, Atg16l1,
Slc25a26, Sdhaf1, Azin1, Srpra, Mcfd2, Kif11, Fbxo4, F10, Usp53, Usp20, C3h9orf78, Leng8, Nr0b2, Wbp4, Eif1ad, Banf1, Bag3, Ppm1b, Sec23b, Senp2, Ubap1, Actn4, Rnd3, Parp2, Mdh1b,
Ift52, Rad51c, Mvb12a, Stx4, Fosl2, Apoe, Zfand2b, Pstpip2, Wwox, Coq10b, Slc26a8, Mapk14, Med31, Fbxw2, Cand1, Zfr, Ascc3, Wdr45, Rab6a, Tmub2, Casp12, Zfp428, Neurl3, Lactb, Tatdn2,
Hps5, Gtf2h1, Lsm8, Amn1, Ptpn23, Prpf19, Hsd17b8, Yif1b, Wdr5b, Pcna, Cflar, Rnf19a, Rce1, Pla2g15, Ints6, Tubgcp5, Tp53inp2, Pex5, Tinf2, Cxxc1, Dnajb9, Coq2, Odf2l, Tmem183a, Adissp,
Gtf2b, Mlec, Xkr6, Bin1, Rnps1, Rnh1, Akr1c2, Tm9sf2, Ces1c, Zfp566, Dtwd2, Cyfip1, Dennd5a, Zmym6, Slc25a11, Rnf167, Irf2bpl, Nptn, Trmt5, Slc38a6, Cfap20, Sil1, Htt, Dhx33, Rfc4,
Ctdp1, Tomm20, Ifnar1, Polr1f, Rev3l, Lcmt2, Dnaja1, Wdr13, Gosr2, Anapc15, Afg3l1, Sec16b, Rrp9, Parp3, Gna13, Nppc, Zbtb42, Nek1, Sertad1, Znhit1, Plod3, Cyb5r4, Snap29, Psmd5, Pi4ka,
Dguok, Eif4e, Sf1, Drc8, Zfp266, Tmem184b, Dmap1, P4ha2, Hipk1, Erlin2, Adnp2, Mrps7, Gga3, Fam221b, Ctcf, Rpl9, Lias, Cox5a, Rfx3, C13h1orf74, Pvr, Arfgap2, Gdi2, Sdhb, Rab11b,
Dph5, Puf60, Pard6b, Dld, Mnt, Xpnpep3, St13, Trip6, Cep85, Ing4, Mlxipl, Dvl1, Mrps23, Isy1, Elp5, Ctdnep1, Tmem39b, Vtn, Fam111a, Usp9x, Echdc3, Ankrd17, Adtrp, Yod1, Tmem38a,
Smim7, Rmdn1, Pfkfb2, Ubn1, Glyr1, Hemk2, Atp6v0a1, Cenpu, Pnpla3, Ebp, Zcchc7, Dgat1, Erbb3, Stx5, Ccng2, Tsga10, Timm9, Hspa9, Stra6l, Prg4, E4f1, Cav2, Sde2, Nr1d2, Kdm5a,
Aldh7a1, Marchf6, Slc49a3, Fmc1, Vps37b, Tedc2, Vmac, Ndufa11, Irgq, Rraga, Cyp7a1, Mthfd1, Srsf10, Pex11g, Hmgcs1, Snrpd2, Qpctl, Gsk3a, Use1, Smarca5, Ist1, Fosb, Nars1, Vamp1, Slc25a3,
Fdxacb1, Hapstr1, Lyrm2, Cltb, Ppm1d, Tank, Papss2, Mob1a, Map3k4, Ess2, Ocel1, Sf3a2, Plekhj1, Marf1, Gtpbp4, Carm1, Mob4, Desi2, Uchl5, Ro60, Ube2f, Rad23a, Ehd4, Prkab2, Uba6,
Herpud2, Taco1, Polr1h, Sik3, RT1-CE7, RT1-CE11, Gem, Prepl, Camkmt, Ap1m2, Ice2, Rps13, Slc35b1, Supt5h, Ptpn2, Srebf2, Pabpn1, Mre11, Dhrs7b, Ankrd49, Tmem143, Syngr4, Snx16, Sgta, Acox3,
Spsb3, Nubp2, LOC498705, Pak1, Pafah1b1, Ccdc86, Fundc2, Srpk1, Pcyt2, Aasdhppt, Edrf1, Creld2, Alg12, Sh3gl1, Btbd10, Pfkfb4, H4c14, Eprs1, Zfp653, Sorbs2, Dus4l, Tgfbrap1, Tslig2, Ccn1
